# FXR2 (FMR1 autosomal homolog 2) (part 1 of 2)

Organism: Homo sapiens
Source: GTRD 20.06
Method: at least one ChIP-seq meta-cluster of the factor in the promoter, -1000 to +100 bp from the transcription start site

Bound genes (4433):
DNMBP, NXNL2, MIR302CHG, RPL6, ENSG00000280194, CIT, THRB, ATP8B1-AS1, TNNC2, MYL12B, SH3BGR, ENSG00000256100, ZNF501, CERS5, AC004895.1, TMEM60, TNFRSF12A, ENSG00000262322, KLHL2, RAB29, RTF2, ALG10B, NAIF1, TTC5, MIB2,
RBIS, PCNA, EPN1, ENSG00000267952, DVL2, PABIR3, DHCR24, MAP1LC3B, H2BC12, ENSG00000269307, JOSD2, FGFR4, ADCK1, ENSG00000187534, SSNA1, ENSG00000120709, MIR638, PRANCR, H2AZ2, ENSG00000283635, SDHC, ENSG00000259562, RHPN2, BAIAP3, TOR1A,
PPARD, ERICH6, ROCK1P1, SLC25A1, PLK2, ENSG00000277830, FARS2, RPS14, SIRLNT, CTSH, NOB1, AL109811.4, SYNC, RHOBTB2, CASC2, PARPBP, FLG-AS1, ETV4, PXT1, ENSG00000225138, AL160411.1, SLC66A1, WDR33, CCDC91, RABL3,
UPP2, AC015849.2, IL6ST, OSER1, OPTN, ARPC4, MTF1, MGST2, WDR97, ZCCHC14, NUMA1, PIM1, E2F3, FBXL20, Metazoa_SRP, AC087388.1, MIR302D, PNO1, AC008753.2, ENOSF1, LGALS4, COX8A, USP14, SNORD58A, ENSG00000273129,
TPD52L2, ZPR1, PDXP, STARD3, ADGRF4, PTPN9, AL442128.2, VPS37B, CLCN5, AL138995.1, HLA-DMA, AP000911.1, ABHD12, MRTFB, POT1, PAICS, TSSC4, MALAT1, LOC100507250, HMGN1, PTGS2, ENSG00000223473, NELFB, LOC124900372, PLBD2,
MVK, DDC-AS1, TNPO2, HRAS, HELZ, MIR375, NEURL2, NUP107, ENSG00000249240, ENSG00000267334, ENSG00000255823, XK, AC021860.1, MEIS2, PHLDA1, NOL12, COPS9, ADAT2, KEL, CXCR4, POLRMT, POFUT1, AC010201.1, HTD2, TERF2,
DRG2, ANKRD24, ZNF264, GRSF1, ISY1-RAB43, ENSG00000279343, MADD, ESRP2, KDM3A, RSAD1, DCUN1D4, MIR302A, ENSG00000260729, ZSCAN5A, ECI2, PHF20, RABGEF1, TARDBP, NUCLEOLIN, ENSG00000255254, WWTR1, AC126696.1, SAMD4B, ENSG00000164053, DUSP22,
ENSG00000225297, CARM1, MOV10, UBE2V1, RPL22L1, AL008635.1, TRAPPC6A, UBE2C, IGSF9B, EME1, MALL, UCKL1, ENSG00000270607, AL122125.1, GPC1, ENSG00000257683, TSN, PTGER4, SLC38A6, CD82, SERF2, RPAP3, C21orf91, RFX2, MIR5696,
TFDP1, TENT2, TMEM42, CD2AP, ZNF713, LONP2, RAB5IF, KRT18, UBE2I, CSNK1D, HNRNPA1, CENPX, DCAF17, AGO1, ADAP2, CRTAM, MAGOH-DT, FAM228B, WDR6, NDUFS7, ERCC2, ARHGEF1, HSPB6, EFCAB14, NOXO1,
OSER1-DT, ADGRA3, SAAL1, RPL36AL, ISOC2, BCKDK, GPR137, SLC38A12, BCKDHA, EXOSC6, ASH1L, MRPL1, NFKBID, IRF1, ANKRD1, SLC71A2, EIF4G3, NAV2, DGUOK, ZBTB5, WDR45B, ENSG00000267282, PADI4, ANKRD17-DT, ENSG00000279753,
SEMA3F, TXNL1, GALNT18, SDCCAG8, ARHGDIA, CAPZA2, CAMK1, SPINK4, ENSG00000281676, ENSG00000279212, ENSG00000274500, DEXI, INTS6, RRP1B, VN2R10P, ZNF511, SCAMP3, FHL1P1, PIN1-DT, RPS18, ENSG00000267265, JAG1, ZNF426, ZNF207, BTBD9,
TSLIG2, RNA5SP21, RARS2, TRUB1, ROR1-AS1, LOC105373888, EMC3, TTC4, PPM1A, MED30, LRSAM1, PAFAH2, SPRED1, SF3B5, MRPL4, BRF2, PORCN, SLC2A8, AC137834.2, CLCN3, SNX16, SESN1, SNAPC4, MED28, PSEN1,
RHPN1-AS1, UBL3, ANAPC15, POLR1A, TRMT10C, NKIRAS1, C8orf33, G3BP1, ORC1, AC006483.2, PACSIN2, ENSG00000264340, MIR4492, GANAB, ZNF146, MRPL43, MAD1L1, FLVCR2, MIR4259, ZNF460, TACO1, CHTF18, MLH1, DMAC2, TRIM6,
MCL1, CDCA7, GTPBP1, TAGLN2, RPS15, PDCD7, ARHGAP28, MASTL, GARIN5A, LOC645967, CLIC1, CEP89, ENSG00000259595, ZNF383, URM1, FANCD2, AC116025.2, TRIM5, GCAT, ULBP3, ENSG00000231196, CEACAM19, TUBA1A, RASAL2-AS1, DCPS,
MFSD12, OTUD5, YBX3, EMC10, SCAF1, ENSG00000267268, PDE4A, AC048341.2, DENND6A, LDAH, INTS2, G2E3, AC011815.1, TMX2-CTNND1, AK2, WASHC2C, CCDC25, C1orf21, ZNF445, AKR1C4, ENSG00000237074, CKAP2-DT, FYN, CUEDC1, FBXO48,
HK1, BCAN-AS2, ADAT1, DHX29, U4, DGLUCY, SLC7A6, INTS6-AS1, LINC02453, SAXO5, LOC101927769, TMEM45A, SRSF7, MYL12-AS1, STKLD1, HAUS3, BDP1, AL353581.1, ENSG00000229532, BDNF-AS, SLC38A7, MARS1, MBOAT1, VMAC, FAM86HP,
TEFM, C10orf88, IGF1R, ENSG00000225975, ENSG00000258704, MOSPD3, ENSG00000258674, CHI3L2, NDUFA10, SAR1B, LINC01844, COL6A4P1, PCMTD1, EVI5L, DGKD, ENSG00000267278, ENSG00000261471, AL353803.4, PGK1, PPIP5K2, BAG4, RPL15, RBM14, LOC124904546, SARAF,
RPS27, EFNA5, RNF26, THBS3, TMEM245, ENHO, PRKG1-AS1, AC106037.3, PSMD6, ENSG00000215838, MIR1225, SLC39A14, AKIRIN1, RRP7BP, SPTBN4, NDUFB5, TMCO1, TUSC2, NKAIN4, DDX51, CCDC134, SLX9, NDC80, HNRNPL, BECN1,
GPATCH11, MTBP, TRNT1, MIDEAS, ARHGAP32, VILL, ADAMTSL2, CFAP298-TCP10L, SRRT, RASAL2, SPAG16, ENSG00000268870, TDRD3, COMMD1, UBL5, DSTYK, CDCA7L, RPS9, CCT6B, ESS2, PPP1CC, RPS2, SBNO2, ZBED4, NKIRAS2,
ENSG00000225521, GFPT2, BLOC1S3, SLAIN1, RFX1, RBKS, ZNRD2, NBR2, ANKRD20A11P, CENPK, ENSG00000258633, DDX11, CCDC125, NR4A3, TTBK1, RBM6, MRPL54, CTDP1-DT, ATP5MJ, SSTR5, ENSG00000269476, ALDH3B2, NRP2, MSMO1, EIF4A2,
SP6, APCDD1L-DT, ZNF354B, NDUFB6, EIF2D, AC233992.3, TSPYL2, RNU5E-1, ISCA2, MIR574, VPS45, ELMO2, MASP1, ENSG00000246250, NECTIN4, EPIC1, ZNF567, PPFIBP2, ST3GAL2, DDX19A-DT, MSTO1, VPS41, ENSG00000272556, LRMDA, MYLIP,
TEAD1, PRKAB1, CEP112, CYB5R1, LPP, MIR367, MPHOSPH8, SNRPB2, POLR2M, SLC39A3, ATL2, ZFC3H1, RP1, AC005288.1, NMT2, HAUS5, ANXA9, SRI, STX18-AS1, OAZ2, ENSG00000233483, ENSG00000236053, ENSG00000283189, ATAD5, CNTROB,
FKBP3, ZNRF2, NUDT16L1, HIRA, RPUSD2, BIN3, TGFBI, MZT2A, ACIN1, SMDT1, ESPL1, EMC1-AS1, TBC1D22A, ICAM4, KBTBD6-DT, IPO8, FBXL13, EFNA1, GTF3C3, ZNF800, VDAC1, DNAJC16, PRPF8, MIR4453HG, NEDD9,
ENSG00000255507, ENSG00000271500, SLC4A7, SYS1-DBNDD2, WDR11, LRP8, HISLA, TMPRSS13, MED28-DT, SASH1, PRKD2, PTPRO, PPM1L, RNF220, IQSEC1, UBE2D2, MAGOHB, PUM3, DLGAP1-AS6, METRNL, RHOT1, AC020891.1, SLC2A1, VPS39, DRG1,
GNB1, AAAS, HDGFL2, KRABD4, MYO15B, SCAMP1, RPS6KC1, NME1, LOC105370921, FOXK1, LNC-LBCS, TSFM, SEPTIN9, ISG15, EPB41L5, CDCA5, ENSG00000270729, ZBTB24, LINC00910, DAZAP2, HEXA, PRKAB1-AS1, PROSER3, NF2, ENSG00000198106,
ENSG00000233203, RNF38, UBA1, SPIN1, FKTN, AC134682.1, VAV1, NUDCD3, NUP214, GATB, DDX60L, ATP5F1B, CREBL2, AC004803.1, RDH10, ATG9A, YJU2, S100A2, PRKCG, SIRT1, RALGDS, AGL, ZNF581, Y_RNA, PER1,
NTPCR, LAPTM4A, CPLX1, ENSG00000238150, AJUBA, DDX59-AS1, KMT2B, FBXO11, SERPING1, DDX19A, CYRIB, BOLA3, EP300-AS1, SOCS4, C16orf95, ADSL, CEP41, ZNHIT3, ADH1B, ATP6V0D1, LOC93429, SEC61G-DT, SALL4, MRPL37, ERV3-1,
FAM86FP, AC060766.4, LINC02263, WDR70, RPL14, RAD51AP2, RAB4B, CAPN8, SIDT2, C1orf185, SLF2, PLEKHA8, ZNF426-DT, CYP27A1, BPGM, ACO2, ENSG00000225806, CLPX, GYS1, METTL25B, TRMT44, RC3H1-DT, DHX16, MOAP1, DPH1,
SLC30A6-DT, AC027801.1, TEPSIN, MAPKAPK3, TSNARE1, THAP8, KPNA5, LGI1, TFIP11, RPL23AP79, KLK13, ENSG00000278388, LAMP1, ZNF492, RYR3, ISG20L2, AL021578.1, LINC01275, MIR153-1, HEXD, CLTC, MPV17L2, BMPR1B, TRIP4, TLK2,
AC244035.2, LARGE2, TCP11L2, PHYKPL, ACSF3, NUDT18, PEPD, TNRC6A, FUS, RPS6KB2, ENSG00000259066, UBE2H, EIF2B2, G6PC3, UBB, TSC1, RAD23A, AXDND1, SLC2A14, AC069148.1, MSL2, S100A16, PURB, WIPI2, ATP2B1,
LIMA1, UBE2F, DNAJB5-DT, LOC105372480, CSNK1G1, DST, ENSG00000263020, LRRC27, P2RX4, VPS29, TRAPPC2B, SNAPC5, USP48, ZNF280D, ATXN1L, GTPBP3, KIAA1671, GMFG, RNF121, ENSG00000224727, LOC101928389, TTC19, FZD7, SIRT6, TRIM45,
MIR4512, RNU7-55P, PLPPR2, CYTH2, ENSG00000270269, KDM6A, VAPA, AC012409.1, C17orf75, CISD2, CFAP65, REL-DT, BZW1, GANC, KIAA0930, CFLAR-AS1, LOC124904767, GLI1, VIPAS39, PCTP, RNF214, AFF1, ALKBH2, KCNC3, ENSG00000203706,
CPOX, SYBU, STT3A, RBM14-RBM4, EPHA4, ENSG00000171570, ENSG00000267581, AL031848.2, MCOLN1, ABCB9, ADGRB2, ENSG00000216775, FERMT1, VPS28, CCDC190, ENSG00000258224, PTGES3, RNU2-63P, TMPRSS4, NR4A1, FCHSD1, COMMD5, PBX1, SPATC1L, INTS11,
CCNI, ZNF703, DYM, IFT27, FLNB, EFCAB6, PPP1R37, PEX13, ENSG00000253227, UBC, CTSV, LINC00680, MYH14, SELENOW, AP001412.1, DNM2, LINC00853, CYP2R1, ENSG00000226133, OLFML3, RHOBTB3, SEPTIN1, DPH2, GPAT3, TOMM40,
BHLHA15, SEPSECS, ERC1, CTDP1, WDR74, LUC7L2, ZNF554, PIM2, CCT4, MCTS2, PIGT, KCNK2, KRTAP4-1, LOC101927661, PPP6R1, SH3RF2, USP27X-DT, ENSG00000227910, CDKAL1, ERCC6L2, TTC17, RNU2-17P, ENSG00000223546, HIPK2, ENTPD2,
AL034428.1, LOC646012, FERRY3, ERI1, PCNP, BCAP29, ENSG00000279901, MEST, COA7, HLA-DOB, GABPB2, ENSG00000257921, SAYSD1, CENPS-CORT, ZXDB, IQSEC3, PRR11, LYSET, SELENOOLP, NHP2, TSC2, GGACT, AC084211.1, POR, TPGS1,
NFYC, HPS3, MCAT, MRPS17, RNFT2, YKT6, PSMB7, DNTTIP1, ENSG00000228801, POGZ, CARS1, PTCD3, ZFAND2A-DT, YWHAH, CCDC51, ZBTB35, ENSG00000257800, CCDC196, REXO4, MAPKAP1, ENSG00000180385, HLCS, SHMT2, EPHA2, MSANTD3,
TTK, BCL3, MCM3AP-AS1, HNF4A, ENSG00000260572, ARMH3, RAB25, SDHAF1, AXL, RUSF1, RPL23, SENP1, TMEM120A, LAMA4, WDR83, POLR3A, MAST1, CCDST, TNRC18, SNORD42B, ENSG00000253330, GPX4, IRF8, TOM1, PTMA,
PDLIM7, MCC, ZNF444, RPL37, MARK4, ENSG00000204399, SPMIP4, SF3A3, ARRDC2, UBE2V1P10, TRIB2, COL4A2, CRIM1, HOOK1, TBL3, UBE4B, ENSG00000282827, PTK2, SLC9A1, ABCB8, RPS17, AC007686.3, LINC02882, MFNG, BZW2,
EXTL3, COLEC10, RN7SKP192, AC005154.4, AC008522.1, TRIB3, AC090844.2, THOC5, ABT1, RGS5, DELEC1, PCSK5, SCYL3, HNRNPC, GLMP, TTLL12, DDHD2, ERBB2, RAD18, FBXO31, MTX3, MARCHF2, ZNF443, TMEM232, TMEM218,
ATG7, TRAF4, MIR373, AKAP7, LOC124905119, MESD, ENSG00000241146, NPTX1, CASTOR3P, DNAAF5, SH3RF1, HINT3, SLC6A6, ENSG00000196096, MSL1, AC124276.1, SLC35B4, POLR1E, ZNF143-AS1, TGIF2, BLOC1S5-TXNDC5, CACNA1D, CCDC71, ENSG00000197912, PIDD1,
PELP1, EPM2AIP1, TPR, DHRS11, LINC02210-CRHR1, KBTBD4, SAP18, HEPHL1, ENSG00000259132, OGFOD3, FOS, HSF2BP, AC009309.1, HEXB, ATG16L2, OPA3, TRABD, CDK11A, DDR1, ULK1, ZFPL1, BCL6, UBP1, ADGRE5, STMN3,
RAB21, C9orf163, HEATR5A-DT, AL358933.1, PRR14, PPFIA3, MRPS31, ZMAT2, RPL26L1-AS1, HSD17B11, PPAN-P2RY11, MCCC2, TMEM39A, LINC01537, VMP1, ADAM10, HOMER1, HSPA8P15, LIFR, PRKAR1A, ENSG00000233396, PDK3, IMPA1, HYOU1, ENSG00000245904,
SDHAP2, ARFGAP1, PACRGL, TMEM167A, PEF1, SLPI, NAT9, ETHE1, AC124861.1, HARS2, SERPINB1, ENSG00000253173, PPP1R12C, CLTCL1, ZNF277, ETV3, SMIM12, RNU6-316P, ZNF547, DIO3OS, LOC105374041, BNIP1, BCL9L, MTHFSD, PRMT3,
NAB2, NPIPB2, AL121759.2, KRTCAP3, CDC42BPA, PXMP4, RAB26, SPC24, MTCH1, PCLAF, NODAL, ENSG00000215154, ANKHD1-DT, SP1, AF129075.2, AC012615.1, LINC01365, TXNRD2, DPP7, ENSG00000263293, ALKBH3-AS1, MAS1, MTIF2, FAM204A, CFAP45,
CYREN, HEXA-AS1, ANKIB1, C12orf76, LINC02846, KCTD9, SZRD1, MARCHF8, SRA1, ENSG00000237945, RPL5, HDAC6, MIRLET7I, DNAJC25, NUAK2, TRIM26, STX18, GOLGA6L2, SNRNP35, AC009486.1, ENSG00000235790, RPL7L1P8, RNU6-592P, SELENOK, SLC26A6,
MMS22L, AGGF1, TMEM35B, TNS3, RAB5B, RNU6-793P, MAGI1, ARL6, ENSG00000260404, PRKCSH, EIF4ENIF1, RPL35, NF1, AC008764.5, PXN, HAUS8, LINC00479, BABAM1, RRAGC-DT, HJV, RAB4A, HDAC1, RBM25, BRMS1, SUMO2,
KAT6B, ATP2A3, GINS4, ANKRD55-AS1, WDR3, SDR39U1, WDR82, POLD4, H4C4, GUF1, ENSG00000267314, PIK3R4, NFXL1, RPS11, ENSG00000204422, TICRR, PELO, NTHL1, NBEAL1, CRIM1-DT, PPP1R15A, NT5C2, TRAPPC5, LOXL3, PEMT,
GFI1B, STAT1, STAT3, SUV39H2, LENG9, CFAP96, DOK4, ENSG00000272734, PPP1R3B, GALNT12, FLNB-AS1, ANKRD44, C1orf210, UBE3C, ENSG00000269859, DET1, AP2A1, ENSG00000215006, LINC00467, MTA3, NAV2-AS5, TOB2, CRPPA-AS1, ALDH3A2, PTOV1,
LOC105372295, ATR, PPWD1, SAP30BP, RNF149, RAB22A, SMG7, TRIM6-TRIM34, NOLC1, BIRC2, ENSG00000244513, ZNF140, ENSG00000151327, BCL2L2, AC021979.2, AC011498.1, ZNF563, PIGG, CACUL1, ADRA1D, TMEM208, AL118558.3, SOD2, USP42, TSTD1,
TFIP11-DT, ITPKC, RPL7P30, ENSG00000233806, ENSG00000275674, RPUSD1, CADM1, SRXN1, ZBTB3, MDM4, ZNF580, CLU, HMGN1P33, SHKBP1, FBXL12, RPL18, AC116035.1, ZFP69, BMAL1, ZXDC, PET100, LINC01547, DUSP4, RPLP0P2, TSPAN1,
LDLR, ENC1, COBL, RPL26L1, ENSG00000228404, ENSG00000204060, CRY1, TRIM41, ATF7-NPFF, JKAMP, KIAA0040, AC004223.2, AARS1, RAB11FIP2, SLC4A11, DSP-AS1, NPAS4, KBTBD6, ZNF44, EXOC8, ENSG00000230084, CUL5, GALC, PCGF6, AFP,
PKD1, RAD51D, SLC25A42, DDIT3, PDSS1, MIR372, MYH9, AMER1, MRPS31P5, ATP1A1, LOC124902280, ENDOV, ITPRIPL2, CSNK1G2, S100A6, ENSG00000258474, VPS37A, FOXP4, IBA57, GNPDA1, HOXB4, FBXL5, DOT1L, ENSG00000237139, UTP20,
UBXN1, CDH17, ZCCHC4, DUSP19, HSD11B2, ENSG00000259467, SRPRB, MRPS27, RNU7-27P, POLR2J4, SLC30A1, VLDLR-AS1, SLC9A6, GPHRA, GPR107, DNM1, AP004609.3, MBD6, MOB4, ENSG00000274055, POM121L2, UQCRFS1-DT, RASSF1-AS1, SUCO, AC067930.1,
PRPF38A, DOCK4, ZNF555, NSMCE2, ZBTB21, RPP25L, CNOT8, AKAP8L, ANKHD1-EIF4EBP3, EHBP1, SNAPIN, EMC1, PSMD13, ENSG00000239332, NDUFS3, SPATA24, MPPE1, LINC01133, LINC01776, TLE1, ZNF205, KCTD5, ERCC6L2-AS1, MTND3P13, ECD,
CYB561, EVA1C, CDIPT, PDPR2P, DDX11-AS1, LOC101929408, HYCC2, AL133551.1, CSTPP1, RPRD1A, UBE4A, LINC02363, CDK5R1, TBC1D16, SDHAP4, IER5L, FDPS, LOC124903629, ENSG00000276784, ZNF747-DT, PARD3, NDST2, WDR83OS, LOC100288637, GRID1-AS2,
BRAF, PLAAT5, CALR, SETD5, NRDE2, CCDC83, LGALSL, SETD3, EPS8L2, TRDMT1, HAUS7, GNL3, ENSG00000261496, GATC, PSMB1, PHF5A, AC245052.1, OR10J2P, TUBGCP6, TNS2, CCDC192, TMEM169, TTC16, ENSG00000177337, RECQL4,
MKRN2, RN7SK, MRPL40, VPS25, SYNE2, HSD17B2, ENSG00000265008, S1PR2, RMI2, R3HDM2-DT, VCPKMT, OTUB1, RFNG, CENPU, SULT1E1, NEDD1, IGFL2-AS1, MAZ, ZNF487, DYNC2I1, PCIF1, ENSG00000268061, TPP1, SCEL, MANF,
AC106871.1, USP6NL, ENSG00000273269, ENSG00000245958, ZNF350, RPL11, FAM133B, ABCD1, CENPE, ANGEL2, TMX2, NADK, HIP1, NDRG1, TOM1L2, SCAMP1-AS1, RLF, PDHA1, HSPG2, SIN3B, GBF1, PRSS23, TDRD7, ZNRF1, CENPA,
SLC35F5, ZFYVE21, PPP1R13L, HSD3B7, WDR53, RC3H1, AC104123.1, NXN, VAMP3, ZSCAN32, NUDT16-DT, DPM3, MRPL45, TMEM39B, ZNF143, PCSK6, TMEM123, MTMR9-AS1, ELP1, ENSG00000257488, SLC8B1, CORO1A, NOP9, TPRG1, CDIPTOSP,
ANXA7, RHPN1, RNU6-178P, GOLT1B, GPR108, AL160286.3, AAR2, MSANTD2, ELOVL1, LMNA, CARD6, SIM2, HARS1, GPS1, DNAJC10, CCDC82, ATP2B4, FBXO45, MVP, USP54, NAA20, PCDHB2, RNPS1, LOC101927557, ENSG00000226412,
ENSG00000250496, POLE, AC004233.2, SRSF4, POGLUT3, ENSG00000280042, IGHV3-19, AC145285.3, PARP1, ZEB2, CASP9, DDX23, HDAC7, NDUFS1, AC098934.4, ENSG00000203761, FAF2, SLC25A3, LSM10, HERC3, PPP2R3B, FOXA2, PHF19, F12, ZDHHC1,
PBX3, HBP1, ZNF132, LOC105372710, WDFY2, EZR, ATP6V1E2, RRP15, ENSG00000278013, ATF7IP, ENSG00000258535, ENSG00000254929, HSDL2, ALDH1A2, ENSA, AC068675.1, RAB20, ABCA7, TXNRD1-AS1, SFXN5, ELK4, TP53BP1, ENSG00000261459, NDUFB3, NXT2,
CPEB4, SECISBP2, ALG1L1P, RCN2, CUEDC2, FKBP14, GNPTG, AC005786.2, EFHB, CABLES2, MIR2113HG, BAK1, CCNB1, ZNF561, PPP6R3, AP000347.2, SYMPK, SVOPL, CALM2, ZNF512B, NEMF, INTS4, TRIP6, NAPRT, BACC1,
MX1, GEMIN6, SNORD46, LTBP1, FOXQ1, ENAH, YIPF6, ATP5PD, CENPF, MRPL20-AS1, HSPA2, SPOUT1, RHBDF2, BMI1, OLA1, LINC02098, AL590787.1, CLDN2, RECQL, HAUS2, WASHC2A, GPBP1L1, TRAIP, JRKL, CDC42EP3,
TTC9C, DHX30, UBE2S, TMPRSS11F, CPNE1, LAMTOR2, ZWINT, NCOA7-AS1, ANP32A, AQP5-AS1, XRCC6, UFD1-AS1, AC103591.3, UGGT2, BET1, MPC2, AC091271.1, AVPI1, OGDH, JOSD1, ENSG00000256552, NRG4, PMEL, HDAC5, ZNF891,
PTCD2, FAM47E, C5orf15, PCBP1-AS1, NRGN, LPIN1, WDR26, DHRS13, ANKRD16, ANKRD36, NCAPH2, KHDC4, EIF2B1, NPC2, ENSG00000260537, PECR, ABTB1, ZNF433, ENSG00000236318, KRT8, ENSG00000267422, ENSG00000263212, GCSH, GPN3, FLII,
HSD17B1-AS1, DNAJB11, KLF10, ANKRD13C, SSU72, ENSG00000256825, WDR24, TARS2, ZNF16, POLR3D, FKBP8, ENSG00000259425, ENSG00000253552, AC008608.2, SSBP3, NUP93-DT, PORCN-DT, GLI4, ENSG00000226580, RRN3, ZFP1, FAM76A, GLOD4, ENSG00000245059, TRIP10,
CARD10, AC006076.1, AC124067.4, SLC25A25, AC022154.1, MIR3928, MYL9, CCND1, ZFP91, CNKSR1, LINC01227, GATA6, TRIM13, ARRB2, AL033381.1, NET1, METTL1, LIMS1, THG1L, CCDC18, TBL1X, CTSB, NCBP2AS2, ZNF607, SMAD7,
ENSG00000224043, RBBP7, YOD1, CTSA, PPP6R2, CDC123, AAGAB, RNF135, GSTA4, UNC119B, PRPF3, NXPE3, MIR5188, ORC2, 7SK, ZWILCH, ZNF341-AS1, FAM81A, PCGF3, FGFR3, VPS37C, ARRDC4, ENSG00000277013, PJA2, WIZ,
TXNIP, SYTL5, STARD10, ZNF417, ACTG1P25, GPC4, LINC00993, MNT, GON4L, DEPP1, CLNS1A, KLC4, ZNF540, HAUS5-DT, MICAL3, PCDHGB1, TTI2, FAM114A2, GTPBP8, PRSS2, PHAX, UBE2D3, BRPF1, THOC6, METTL14-DT,
ENSG00000260156, PAPOLA, AC097372.1, DGAT2-DT, MARK2, KLF11, PPIB, RN7SKP175, SGF29, ENSG00000169093, MROH7, STAG3L5P, TMEM175, HRCT1, GFER, SEPTIN7P8, XPOT, STOML2, ZNF585B, PHF14, USE1, ANKHD1, MEF2A, BRME1, PELI2,
ZYX, ACYP2, AC004691.1, ENSG00000213594, ENSG00000255568, PAPOLG, LMBR1, PTEN, ENSG00000244213, AURKAIP1, FANCI, RIBC1, ODAD4, KANK1-AS1, ENSG00000280351, ALKBH4, XPR1, CCDC61, AC018653.1, HES6, STX3, FRAT1, SNORA21, MATCAP1, TTYH3,
MAP2K1, AC010401.1, AC007403.1, RPL13AP27, DPY30, ZFP36L1, COMT, FMO9P, MAPKAPK5-AS1, SLC39A13, TBCB, CFAP298, PSMB4, AC008738.2, PITX1, BRD2, GLUD1P2, STARD5, AC107241.1, STK17A, HUWE1, CNNM3, FOXJ2, RPP14, FAM117A,
SCAMP4, LMCD1, SHBG, CFAP57, DNAJC8, RNF7, AC004839.2, AL138831.2, NABP1, GDAP2, EFHC1, SP2, TMTC4, SVBP, TP53INP2, B3GALT4, TMT1B, SLC2A3, MIR3926-2, TRAPPC2L, LRRC1, CTU2, NFE2L2, NFATC2IP, DNAAF19,
AOPEP, AP003419.2, PNN, GPAM, C1QL1, AC068205.2, AC020922.4, COL1A1, ZNF93, AGPAT1, APLF, SUZ12, HSPA13, MTX2, TMEM9, ENSG00000280426, LARP1, CHROMR, RPN1, NKAP, AC114321.1, YY1, EXOSC7, PGAM5, AL732314.6,
MIX23, RGL2, ABR, ENSG00000197182, C8orf58, SIAH1, GPR161, STRADB, PPAT, SIKE1, DORIP1, ENSG00000215067, AL359232.1, SCAP, METTL14, ARHGEF17-AS1, ZNF10, SAP30L, STRA6, ENSG00000272894, POLR2I, ESCO1, CAPN1-AS1, HRH1, COMTD1,
SLC25A36, ELAC2, OS9, CCDC141, ASB16-AS1, IBA57-DT, R3HDM4, CNOT12, PSMF1, DAGLB, FAM32A, WASHC3, DUSP8, LINC02747, FAHD2A, MXRA7, ENSG00000237352, CACTIN, NCK1-DT, SOX12, LNCATV, INTS14, MYL11, CCNT1, FKTN-AS1,
COPZ1, SPRING1, GNB1-DT, TMEM126B, MKS1, CAP1, DLG2, SLC25A29, RNU6-1039P, LTBP3, IGFL4, MRPL19, GOLGA2P5, PROSER2, IGFL2, BAIAP2, STIP1, MGAT2, URI1, DLG4, ZNF271P, GARNL3, POP4, KIAA0319L, MAN2B1,
ALDH9A1, SMAD3-AS1, RICTOR, WIPI1, PLEKHH3, GET4, MAGI3, ENSG00000257512, ENSG00000279378, ARPC4-TTLL3, ABHD11, CCDC124, GPC5, FGD3, ENSG00000258457, ATP8A1, KDELR3, AARSD1, CST3, PTOV1-AS1, CDC27, ERLIN1, UBQLN4, YIPF7, KLHDC2,
AL358473.1, CDYL-AS1, SNX19, KRIT1, PHLDB3, PROSER2-AS1, CCNF, ATXN2L, FABP5P3, PPFIA4, GLS, TRAK1, GIN1, SLCO4A1, TTC7B, WARS2-AS1, PDGFRB, ASXL2, STK11IP, ENSG00000254333, ENSG00000260927, ENSG00000235945, ABHD17C, CDK5RAP1, ENSG00000248461,
AL358790.1, ENSG00000182057, RALGAPA2, SLC7A5, ENSG00000255992, TUBGCP2, SURF4, NOAZFP, CASC3, ZCCHC24, CLDN4, UBTD2, HIBCH, ENSG00000276116, ANAPC10, B9D2, SSBP1, CTNNBIP1, LRRC40, TMEM94, GRTP1, NYAP1, PIK3AP1, HOXB3, GPRC5D-AS1,
HNRNPUL2-BSCL2, EIF2B4, KLHL32, MPZL3, INTS7, KRTAP3-1, MED22, SEPTIN7P13, ENSG00000280161, MUC1, NAT14, SF3B6, SYPL1, PYGO2, RAB11FIP5, NLK, BOLA3-DT, TBXAS1, NUP153, PARAIL, ABCC4, ARF1, COQ8B, MRTO4, MYO1C,
ENSG00000236751, FOXN3, DUS1L, MCF2L, FANK1, CDK4, CCDC12, AC108751.4, CTDSPL2, SLC38A11, SHOC1, ENSG00000249519, CALCOCO1, SNORA13, ACACA, EXOSC8, PEX10, MIR361, LRRC45, SACK1G, PYROXD2, RFC2, ENSG00000280265, ARL4D, GNAS,
PPP2R5C, AL138762.1, LINC02950, AP2B1, GATA6-AS1, ERAP1, MIR302C, BSN, GUSB, KDM5B, FAM221B, SEPTIN7P1, RNF166, DNAJB5, MYNN, RERE, GCC2, LOC100129589, EIF4A1, ARHGAP11B-DT, PLEKHF2, DUSP7, ABI1, NUP37, GPHRB,
UNC119, IFT46, MRPL49, SP5, HRK, FUZ, B2M, PLEKHO2, LMF2, XRCC4, IQCH, LOC100128770, SLC22A11, SLC35E2B, TADA3, LOC100287539, NUP42, ZNF398, IFT74, EPB41, LOC124900406, NFIA, NFKB2, AP5Z1, LINC02777,
TMEM8B, RBPJ, JARID2, CCNK, SMARCD2, NR1H3, PPIL4, PKD1-AS1, LRP10, VPS51, TRIB1, SNX21, EFNA3, ZNF771, BAIAP2-DT, AGK, ARG2, PWWP2A, TCF25, PDCD2, GINS2, AC019080.5, RARA, KLHL25P1, LINC02593,
HSPA2-AS1, SLCO5A1, KLHDC4, BLOC1S2, MECR, QPCTL, GALE, RNF31, AMBRA1, NDRG2, SLC39A1, HNF1A, CREB3L4, FTO, TENT4B, GIRGL, ANKMY2, GET3, PXK, SNRPE, HDAC11-AS1, FGF18, GUSBP1, AKR7A2, DOHH,
PRDM1, FAM120AOS, MAD2L1BP, TMEM237, TMEM30A-DT, PISD, CENPW, AP000640.1, RPL12, HMOX1, MINK1, GAU1, CIAO2B, LINC01767, RTEL1-TNFRSF6B, ENSG00000267375, TXNL4A, TGFBR2, TK2, HECA, ACADM, ENSG00000215447, WDR31, NNMT, USP21
